# short QT syndrome

Organism: Xenopus laevis
Source: Alliance of Genome Resources disease annotations
Evidence codes: IEA electronic annotation

A heart conduction disease that is characterized by heart arrhythmia defined as a short QT interval on an EKG (less than 300 ms) that does not significantly change with heart rate, tall and peaked T waves, and a structurally normal heart.

Associated genes (7):
- kcnh2.L (potassium channel, voltage gated eag related subfamily H, member 2 L homeolog): implicated via orthology, IEA based on KCNH2 (Hsa)
- kcnh2.S (potassium channel, voltage gated eag related subfamily H, member 2 S homeolog): implicated via orthology, IEA based on KCNH2 (Hsa)
- kcnj2.L (potassium inwardly rectifying channel subfamily J member 2 L homeolog): implicated via orthology, IEA based on KCNJ2 (Hsa)
- kcnj2.S (potassium inwardly rectifying channel subfamily J member 2 S homeolog): implicated via orthology, IEA based on KCNJ2 (Hsa)
- kcnq1.L (potassium channel, voltage gated KQT-like subfamily Q, member 1 L homeolog): implicated via orthology, IEA based on KCNQ1 (Hsa)
- kcnq1.S (potassium channel, voltage gated KQT-like subfamily Q, member 1 S homeolog): implicated via orthology, IEA based on KCNQ1 (Hsa)
- slc4a3.L (solute carrier family 4 (anion exchanger), member 3 L homeolog): implicated via orthology, IEA based on SLC4A3 (Hsa)

Identifier: DOID:0050793
Parent terms: is a heart conduction disease; is a syndrome; is a Cardiac Arrhythmias
